ptk2b
Homo sapiens, Harmonizome dataset GeneRIF Biological Term Annotations

protein tyrosine kinase 2 beta. This gene encodes a cytoplasmic protein tyrosine kinase which is involved in calcium-induced regulation of ion channels and activation of the map kinase signaling pathway. The encoded protein may represent an important signaling intermediate between neuropeptide-activated receptors or neurotransmitters that increase calcium flux and the downstream signals that regulate neuronal activity. The encoded protein undergoes rapid tyrosine phosphorylation and activation in response to increases in the intracellular calcium concentration, nicotinic acetylcholine receptor activation, membrane depolarization, or protein kinase C activation. This protein has been shown to bind CRK-associated substrate, nephrocystin, GTPase regulator associated with FAK, and the SH2 domain of GRB2. The encoded protein is a member of the FAK subfamily of protein tyrosine kinases but lacks significant sequence similarity to kinases from other subfamilies. Four transcript variants encoding two different isoforms have been found for this gene. [provided by RefSeq, Jul 2008] (NCBI Entrez Gene Database, 2185)

Set type: biological term
Association: gene-biological term associations from literature-supported statements describing functions of genes
Measurement: association by literature curation

Genes (3):
PTK2B RAF1 SRC
